Generalized convulsive status epilepticus
Homo sapiens, Human Phenotype Ontology gene annotations

A type of bilateral convulsive seizure of generalized onset that is sufficiently prolonged (or repeated without recovery) to reach the threshold for status epilepticus.

Identifier: HP:0032661
Synonyms: Generalised convulsive status epilepticus
Parent terms: is a Bilateral tonic-clonic seizure with generalized onset; is a Convulsive status epilepticus

Genes with this phenotype in their diseases (1):
- CNTNAP2 (contactin associated protein 2): cortical dysplasia-focal epilepsy syndrome (OMIM:610042, 2/8)
